# h2o2

Organism: Homo sapiens
Source: Harmonizome dataset GeneRIF Biological Term Annotations
Set type: biological term
Association: gene-biological term associations from literature-supported statements describing functions of genes
Measurement: association by literature curation

Genes (147):
- IL18 (interleukin 18)
- CXCL14 (C-X-C motif chemokine ligand 14)
- IL4I1 (interleukin 4 induced 1)
- IRF9 (interferon regulatory factor 9)
- SMAD3 (SMAD family member 3)
- POLB (DNA polymerase beta)
- VASP (vasodilator stimulated phosphoprotein)
- POMC (proopiomelanocortin)
- PTGS2 (prostaglandin-endoperoxide synthase 2)
- MARCKS (myristoylated alanine rich protein kinase C substrate)
- NCF1C (neutrophil cytosolic factor 1C (pseudogene))
- ANXA1 (annexin A1)
- ERO1A (endoplasmic reticulum oxidoreductase 1 alpha)
- PGF (placental growth factor)
- PRDX2 (peroxiredoxin 2)
- H2AX (H2A.X variant histone)
- SCARB1 (scavenger receptor class B member 1)
- MAPK3 (mitogen-activated protein kinase 3)
- DUOX1 (dual oxidase 1)
- SRXN1 (sulfiredoxin 1)
- CDKN2A (cyclin dependent kinase inhibitor 2A)
- NR3C1 (nuclear receptor subfamily 3 group C member 1)
- SMPD3 (sphingomyelin phosphodiesterase 3)
- QDPR (quinoid dihydropteridine reductase)
- PAH (phenylalanine hydroxylase)
- OLFM4 (olfactomedin 4)
- CTNNB1 (catenin beta 1)
- EIF4EBP2 (eukaryotic translation initiation factor 4E binding protein 2)
- PRDX5 (peroxiredoxin 5)
- CASP3 (caspase 3)
- NFKBIA (NFKB inhibitor alpha)
- CCS (copper chaperone for superoxide dismutase)
- PGR (progesterone receptor)
- CANX (calnexin)
- RPS6KB1 (ribosomal protein S6 kinase B1)
- RBL2 (RB transcriptional corepressor like 2)
- NBN (nibrin)
- LRRK2 (leucine rich repeat kinase 2)
- KCNMA1 (potassium calcium-activated channel subfamily M alpha 1)
- PPARG (peroxisome proliferator activated receptor gamma)
- AKT1 (AKT serine/threonine kinase 1)
- VWF (von Willebrand factor)
- KITLG (KIT ligand)
- TNF (tumor necrosis factor)
- PTPN1 (protein tyrosine phosphatase non-receptor type 1)
- CD163 (CD163 molecule)
- ETS1 (ETS proto-oncogene 1, transcription factor)
- PDGFD (platelet derived growth factor D)
- MAPK14 (mitogen-activated protein kinase 14)
- SYK (spleen associated tyrosine kinase)
- ATR (ATR checkpoint kinase)
- MX1 (MX dynamin like GTPase 1)
- CDK2 (cyclin dependent kinase 2)
- CDKN1B (cyclin dependent kinase inhibitor 1B)
- CAT (catalase)
- MIR17 (microRNA 17)
- EIF4E (eukaryotic translation initiation factor 4E)
- RB1 (RB transcriptional corepressor 1)
- ZNF580 (zinc finger protein 580)
- TXNRD1 (thioredoxin reductase 1)
- TP53 (tumor protein p53)
- PRDX6 (peroxiredoxin 6)
- CYBB (cytochrome b-245 beta chain)
- MPO (myeloperoxidase)
- GCH1 (GTP cyclohydrolase 1)
- NFE2L2 (NFE2 like bZIP transcription factor 2)
- MT1F (metallothionein 1F)
- TALDO1P1 (transaldolase 1 pseudogene 1)
- CCL2 (C-C motif chemokine ligand 2)
- PRKAA1 (protein kinase AMP-activated catalytic subunit alpha 1)
- HP (haptoglobin)
- HMGB1 (high mobility group box 1)
- BTG2 (BTG anti-proliferation factor 2)
- SERTAD1 (SERTA domain containing 1)
- RAF1 (Raf-1 proto-oncogene, serine/threonine kinase)
- APTX (aprataxin)
- CREBBP (CREB binding lysine acetyltransferase)
- DUOXA2 (dual oxidase maturation factor 2)
- TLR3 (toll like receptor 3)
- PRKCD (protein kinase C delta)
- FYN (FYN proto-oncogene, Src family tyrosine kinase)
- ATP5F1B (ATP synthase F1 subunit beta)
- AGT (angiotensinogen)
- CFLAR (CASP8 and FADD like apoptosis regulator)
- OGG1 (8-oxoguanine DNA glycosylase)
- PRDX3 (peroxiredoxin 3)
- AQP8 (aquaporin 8)
- MAP2K4 (mitogen-activated protein kinase kinase 4)
- IL6 (interleukin 6)
- CYCS (cytochrome c, somatic)
- HSPA8 (heat shock protein family A (Hsp70) member 8)
- TFAP2A (transcription factor AP-2 alpha)
- NOX4 (NADPH oxidase 4)
- EGFR (epidermal growth factor receptor)
- NFKB1 (nuclear factor kappa B subunit 1)
- SOD1 (superoxide dismutase 1)
- PRDX1 (peroxiredoxin 1)
- GSTP1 (glutathione S-transferase pi 1)
- GPX1 (glutathione peroxidase 1)
- DUOX2 (dual oxidase 2)
- PRKD1 (protein kinase D1)
- TGFB1 (transforming growth factor beta 1)
- APEX1 (apurinic/apyrimidinic endodeoxyribonuclease 1)
- SLC25A47 (solute carrier family 25 member 47)
- SOD2 (superoxide dismutase 2)
- NUDT1 (nudix hydrolase 1)
- FAS (Fas cell surface death receptor)
- MMP2 (matrix metallopeptidase 2)
- NOX1 (NADPH oxidase 1)
- RAC1 (Rac family small GTPase 1)
- CYBA (cytochrome b-245 alpha chain)
- F2RL1 (F2R like trypsin receptor 1)
- CHEK1 (checkpoint kinase 1)
- PBK (PDZ binding kinase)
- IGF1 (insulin like growth factor 1)
- RBL1 (RB transcriptional corepressor like 1)
- THOP1 (thimet oligopeptidase 1)
- MAP3K5 (mitogen-activated protein kinase kinase kinase 5)
- ZNF205 (zinc finger protein 205)
- HNRNPC (heterogeneous nuclear ribonucleoprotein C)
- MMP7 (matrix metallopeptidase 7)
- PTPN11 (protein tyrosine phosphatase non-receptor type 11)
- FLT3 (fms related receptor tyrosine kinase 3)
- MAPK1 (mitogen-activated protein kinase 1)
- SNCA (synuclein alpha)
- AXL (AXL receptor tyrosine kinase)
- AIFM1 (apoptosis inducing factor mitochondria associated 1)
- GSTT1 (glutathione S-transferase theta 1)
- KCNH2 (potassium voltage-gated channel subfamily H member 2)
- HLA-G (major histocompatibility complex, class I, G)
- PCYOX1 (prenylcysteine oxidase 1)
- APP (amyloid beta precursor protein)
- ARL6IP5 (ARF like GTPase 6 interacting protein 5)
- GCHFR (GTP cyclohydrolase I feedback regulator)
- LYZ (lysozyme)
- EEF2 (eukaryotic translation elongation factor 2)
- ABCC4 (ATP binding cassette subfamily C member 4 (PEL blood group))
- OTUD7B (OTU deubiquitinase 7B)
- ANAPC11 (anaphase promoting complex subunit 11)
- BCHE (butyrylcholinesterase)
- GOLGA2 (golgin A2)
- CCND1 (cyclin D1)
- PTPN6 (protein tyrosine phosphatase non-receptor type 6)
- BCL2L11 (BCL2 like 11)
- MAPK8 (mitogen-activated protein kinase 8)
- TXN (thioredoxin)
- PTEN (phosphatase and tensin homolog)
